Organism: Homo sapiens
Source: ChEA3 tissue library, urinary
Content: genes co-expressed with the factor in samples of this tissue

Co-expressed genes (300):
CCDC186 ZNF800 TRIP11 USP15 RP11-632K20.7 CRYBG3 IQGAP1 HECTD1 CHD9 TBK1 SCAF11 CLOCK KTN1 SNX13 RNF111 PHACTR2 COG5 TUT7 CCSER2 BMPR2 VPS13C SCYL2 SLK ACAP2 USP34
VCPIP1 ARAP2 ATP7A COG3 ITSN2 MAP4K5 MON2 ARHGAP5 RELCH EIF1AXP2 ARID2 NF1 ERCC6 STRN ATAD2B BRWD3 RP11-511H9.3 NIPBL DENND4A ZFC3H1 AFF4 IDE DNAJC3 BIRC6 BLTP3B
HCFC2 ARFGEF1 STXBP5 RP11-420A21.1 SOS1 EDEM3 ATP11B TNKS2 RALGAPA1 GNPTAB TET2 COX5BP3 RUFY2 DIP2B ZNF654 ARL4AP1 PSME4 WASHC4 NCKAP1 SBNO1 RFX7 JAK2 ZNF292 EFR3A KMT2C
MFSD1P1 CD2AP AKAP9 MBNL2 MKLN1 SACK1B RP11-74D7.1 OMG RP11-274B21.1 MAP3K2 SMC5 FNDC3B DNAJC13 RC3H1 RP11-115C21.4 MYCBP2 KRIT1 UBR1 AHR ERBIN AKAP11 RP11-393I2.2 TMEM87B CEP350 COX6CP14
DENND1B PDS5A MTND2P2 ZNF484 TRIP12 RP11-269G24.8 FNIP1 RASA1 ANKIB1 CAST MTCO3P2 DPP8 HEATR5B ARFGEF2 ADGRG6 ZNF680 RALGAPB RP11-16E23.4 SUPT16HP1 MTND5P26 MARCHF7 DICER1 SKIL LNPEP RSPRY1
FAM135A TANK SOS2 BLTP1 NCOA3 RESF1 ZNF407 RPL9P30 TNPO1P1 ERGIC2 TC2N TMEM117 RP11-829H16.5 FRYL ZDHHC20 VPS36 TENT2 PHF20L1 LPP DENND4C RB1CC1 RP11-176H8.1 BPTF ATP6V0E1P1 KB-1562D12.3
MFSD6 ZNF75BP LMBRD2 CDK13 RP1-37M3.8 VPS13D NPEPPS OSBPL8 ASCC3 KIF5B UFL1 ZBED6 PIGN SETX MPZL2 RP11-390P2.2 ARHGAP32 UBE4A SESTD1 RP11-332O19.2 FAM204CP RP11-616M17.1 ZBTB41 SNX14 TBL1XR1
HELZ ANKRD17 RP11-5N19.3 RP11-269G24.7 ASH1L ENTPD7 ITCH EVI5 FER HNRNPRP1 AHNAK VPS13B DST CILK1 IPMK AC005154.8 UBR2 DMXL2 RAPH1 DMXL1 CLTC ZDHHC21 PPP1R12A ZNF81 PPP6R3
IMMP1LP1 OXR1 LNPK MYOF NUFIP2 REEP3 DDX18P1 SMCHD1 BAZ2B RP11-162G10.1 CRYBG1 PCMTD1 BNIP2 RP11-160A9.3 RP11-73M18.11 ROCK2 RP11-56B16.1 ZNF33BP1 ITPR2 DDI2 TMTC3 RB1 NIPAL2 LNX2 RP11-351O1.3
BRAF ELF1 TATDN1P1 SNRPGP18 RP11-349G13.1 RP11-255H23.5 RASA2 INO80D TPP2 GALNT4 SLF2 PSD3 KATNBL1 PBRM1 RAB22A ADAM10 RP11-927P21.5 PRKAA1 ZNF41 DOP1A CPLANE1 AC007000.10 NDUFA8P1 UBR5 AC096949.1
PIKFYVE MKRN5P BNIP3P39 SEC24A TULP4 TMEM131 VPS41 HERC1 SPG11 BRD10 ZNF91 RNF6 PARP8 ZMYM2 UBR3 RABGAP1L CEP162 CROT KDM5A RP11-629O19.1 DIAPH2 INPP4B RAB27B IBTK ATG2B
RP11-351O1.4 MED13 RAD50 PTBP3 NEMF KIF16B KRABD5 GPD2 RNF217 USF3 MBNL1 RP11-56H7.2 RPS29P22 SRPK2 NDUFS5P1 ATR VPS8 USP45 POU5F1P5 ASXL2 POF1B CLIP1 AC006042.8 FEM1C AP4E1

Transcription factor: EEA1 (early endosome antigen 1)
